# amyotrophic lateral sclerosis type 26

Organism: Rattus norvegicus
Source: Alliance of Genome Resources disease annotations
Evidence codes: IEA electronic annotation

An amyotrophic lateral sclerosis that is characterized by adult onset of upper and low motor neuron disease causing bulbar dysfunction and limb weakness and that has material basis in heterozygous mutation in the TIA1 gene on chromosome 2p13.

Associated genes (1):
- Tia1 (TIA1 cytotoxic granule-associated RNA binding protein): implicated via orthology, IEA based on TIA1 (Hsa)

Identifier: DOID:0081380
Synonyms: ALS26; amyotrophic lateral sclerosis 26; amyotrophic lateral sclerosis-26 with or without frontotemporal dementia
Parent terms: is a autosomal dominant disease; is a amyotrophic lateral sclerosis
